# cellular response to alkyl hydroperoxide

Organism: Rattus norvegicus
Source: Gene Ontology annotations
Aspect: biological process
Evidence codes: IEP expression pattern

Any process that results in a change in state or activity of a cell (in terms of movement, secretion, enzyme production, gene expression, etc.) as a result of an alkyl hydroperoxide stimulus. Alkyl hydroperoxides are monosubstitution products of hydrogen peroxide, HOOH, where the substituent is an alkyl group.

Genes annotated directly (1):
- Ccl5 (C-C motif chemokine ligand 5): involved in, IEP PMID:18478184

Further genes annotated to more specific terms (1):
Sin3a

Identifier: GO:0071448
Parent terms: is a response to alkyl hydroperoxide; is a cellular response to hydroperoxide
Child terms with annotated genes: cellular response to tert-butyl hydroperoxide (1)
